Gene set: FPR1
Species: Homo sapiens
Database: Harmonizome dataset Pathway Commons Protein-Protein Interactions
Description: formyl peptide receptor 1. This gene encodes a G protein-coupled receptor of mammalian phagocytic cells that is a member of the G-protein coupled receptor 1 family. The protein mediates the response of phagocytic cells to invasion of the host by microorganisms and is important in host defense and inflammation.[provided by RefSeq, Jul 2010] (NCBI Entrez Gene Database, 2357)
Link: http://www.ncbi.nlm.nih.gov/gene/2357
Set type: interacting protein
Association: protein-protein associations from low-throughput or high-throughput protein-protein interaction data
Measurement: association by data aggregation

Genes (10):
MAPK14, SAA1, GRK6, GRK2, GNAI2, MAPK13, ACTG1, ANXA1, MAPK3, ACTB
